Organism: Xenopus laevis
Source: Alliance of Genome Resources disease annotations
Evidence codes: IEA electronic annotation

Associated genes (3):
- hdac8.L (histone deacetylase 8 L homeolog): implicated via orthology, IEA based on HDAC8 (Hsa)
- las1l.S (LAS1-like, ribosome biogenesis factor S homeolog): implicated via orthology, IEA based on LAS1L (Hsa)
- las1l.L (LAS1-like, ribosome biogenesis factor L homeolog): implicated via orthology, IEA based on LAS1L (Hsa)

Disease: Wilson-Turner syndrome
A syndromic X-linked intellectual disability characterized by intellectual disability, truncal obesity, gynecomastia, hypogonadism, dysmorphic facial features, and short stature that has material basis in hemizygous mutation in the LAS1L gene on chromosome Xq12.
Identifier: DOID:0060814
Synonyms: LAS1L-RELATED CONDITION; MRXS6; MRXSWT; syndromic X-linked intellectual developmental disorder, Wilson-Turner type; syndromic X-linked mental retardation 6; Wilson Turner mental retardation syndrome
Parent terms: is a syndromic X-linked intellectual disability; is a X-linked recessive disease; is a gynecomastia; is a syndrome; is a obesity
